peroxisome biogenesis disorder 5B
Xenopus tropicalis, Alliance of Genome Resources disease annotations

A peroxisomal biogenesis disorder that is characterized by the overlapping phenotypes of neonatal adrenoleukodystrophy and infantile Refsum disease and that has material basis in homozygous or compound heterozygous mutation in the PEX2 gene on chromosome 8q21.

Identifier: DOID:0081434
Synonyms: PBD5B
Parent terms: is a autosomal recessive disease; is a peroxisomal biogenesis disorder
Evidence codes: IEA electronic annotation

Associated genes (1):
- pex2 (peroxisomal biogenesis factor 2): implicated via orthology, IEA based on PEX2 (Hsa)
